# visual epilepsy

Organism: Homo sapiens
Source: Alliance of Genome Resources disease annotations
Evidence codes: IAGP association of genotype and phenotype

Visual seizures mainly present as epileptic auras, but can be simple hallucinations related with an occipital origin, or complex hallucinations associated with more anterior regions of the brain. The appearance of lateralised visual phenomena suggests an origin located in the contralateral hemisphere.

Associated genes: implicated, IAGP (5):
PRRT2, BRAT1, LAMC3, HECW2, CACNA1D

Further genes annotated to more specific terms (39):
- ADK (adenosine kinase)
- AP1S2 (adaptor related protein complex 1 subunit sigma 2)
- ARX (aristaless related homeobox)
- CHD2 (chromodomain helicase DNA binding protein 2)
- FMR1 (fragile X messenger ribonucleoprotein 1)
- GATA3 (GATA binding protein 3)
- GRIN2B (glutamate ionotropic receptor NMDA type subunit 2B)
- KCNJ10 (potassium inwardly rectifying channel subfamily J member 10)
- KCNJ12 (potassium inwardly rectifying channel subfamily J member 12)
- KCNJ14 (potassium inwardly rectifying channel subfamily J member 14)
- KCNJ16 (potassium inwardly rectifying channel subfamily J member 16)
- KCNJ18 (potassium inwardly rectifying channel subfamily J member 18)
- KCNJ2 (potassium inwardly rectifying channel subfamily J member 2)
- KCNJ4 (potassium inwardly rectifying channel subfamily J member 4)
- MED17 (mediator complex subunit 17)
- MSX2 (msh homeobox 2)
- OTUD7A (OTU deubiquitinase 7A)
- PHGDH (phosphoglycerate dehydrogenase)
- PIGA (phosphatidylinositol glycan anchor biosynthesis class A)
- PIGN (phosphatidylinositol glycan anchor biosynthesis class N)
- PIGQ (phosphatidylinositol glycan anchor biosynthesis class Q)
- PIGT (phosphatidylinositol glycan anchor biosynthesis class T)
- PNKP (polynucleotide kinase 3'-phosphatase)
- PSAT1 (phosphoserine aminotransferase 1)
- RBMX (RNA binding motif protein X-linked)
- ROBO1 (roundabout guidance receptor 1)
- ROBO2 (roundabout guidance receptor 2)
- ROBO3 (roundabout guidance receptor 3)
- RTN4IP1 (reticulon 4 interacting protein 1)
- SLC25A10 (solute carrier family 25 member 10)
- SLC6A1 (solute carrier family 6 member 1)
- TBC1D24 (TBC1 domain family member 24)
- TBCE (tubulin folding cofactor E)
- TRPM1 (transient receptor potential cation channel subfamily M member 1)
- TRPM3 (transient receptor potential cation channel subfamily M member 3)
- TRPM6 (transient receptor potential cation channel subfamily M member 6)
- TRPM7 (transient receptor potential cation channel subfamily M member 7)
- VARS1 (valyl-tRNA synthetase 1)
- VARS2 (valyl-tRNA synthetase 2, mitochondrial)

Identifier: DOID:11832
Synonyms: childhood occipital visual epilepsy; COVE; Gastaut syndrome; idiopathic childhood occipital epilepsy, Gastaut type; late onset benign occipital epilepsy; Sensory Seizure
Parent terms: is a epilepsy; is a visual cortex disease; is a Neurologic Manifestations
Child terms with annotated genes: PHGDH deficiency (1); PSAT deficiency (1); hypoparathyroidism-retardation-dysmorphism syndrome (2); chromosome 15q13.3 microdeletion syndrome (5); myoclonic-atonic epilepsy (10); EAST syndrome (7); syndromic X-linked intellectual disability 5 (1); craniosynostosis 2 (1); autosomal dominant intellectual developmental disorder 6 (1); microcephaly, seizures, and developmental delay (1); multiple congenital anomalies-hypotonia-seizures syndrome (4); X-linked mental retardation Gustavson type (1); hypermethioninemia due to adenosine kinase deficiency (1); infantile cerebral and cerebellar atrophy with postnatal progressive microcephaly (1); optic atrophy 10 (1); Partington syndrome (1)
